# Hypoplastic pulmonary veins

Organism: Homo sapiens
Source: Human Phenotype Ontology gene annotations

Genes with this phenotype in their diseases (3):
- RSPO2 (R-spondin 2): tetraamelia syndrome 2 (OMIM:618021, 2/7)
- CRTAP (cartilage associated protein): osteogenesis imperfecta type 7 (OMIM:610682)
- GDF1 (growth differentiation factor 1): congenital heart defects, multiple types, 6 (OMIM:613854)

Identifier: HP:0005304
Synonyms: Underdeveloped lung veins
Parent terms: is a Abnormal pulmonary vein morphology
